# NONHSAG011077

Organism: Homo sapiens
Source: miEAA, NPInter mature

microRNAs (11):
- hsa-miR-1224-3p
- hsa-miR-1249-3p
- hsa-miR-125a-3p
- hsa-miR-214-5p
- hsa-miR-25-3p
- hsa-miR-324-3p
- hsa-miR-363-5p
- hsa-miR-367-3p
- hsa-miR-668-3p
- hsa-miR-92a-1-5p
- hsa-miR-92b-3p
